regulation of cell cycle process (GO:0010564)
Mus musculus, miEAA, GO Annotations indirect mature

microRNAs (41):
- mmu-miR-7b-5p
- mmu-miR-451a
- mmu-miR-1192
- mmu-let-7a-5p
- mmu-miR-375-3p
- mmu-miR-17-5p
- mmu-miR-181a-5p
- mmu-miR-466d-5p
- mmu-miR-495-3p
- mmu-miR-122-5p
- mmu-let-7c-5p
- mmu-miR-544-3p
- mmu-miR-466i-5p
- mmu-miR-335-3p
- mmu-miR-202-5p
- mmu-miR-124-3p
- mmu-miR-202-3p
- mmu-miR-9-5p
- mmu-miR-129-5p
- mmu-miR-145a-5p
- mmu-miR-466l-5p
- mmu-miR-196a-5p
- mmu-miR-3069-5p
- mmu-miR-340-5p
- mmu-miR-449a-5p
- mmu-miR-709
- mmu-miR-218-5p
- mmu-miR-3076-5p
- mmu-miR-3089-5p
- mmu-miR-669b-5p
- mmu-miR-343
- mmu-miR-712-5p
- mmu-miR-124-5p
- mmu-miR-3067-5p
- mmu-miR-5125
- mmu-miR-466k
- mmu-miR-3473c
- mmu-miR-5134-5p
- mmu-miR-493-3p
- mmu-miR-33-5p
- mmu-miR-484
